aldose reductase (NADPH) activity
Caenorhabditis elegans, Gene Ontology annotations

Catalysis of the reaction: an alditol + NADP+ = an aldose + NADPH + H+.

Identifier: GO:0004032
Synonyms: alditol:NADP+ 1-oxidoreductase activity
Parent terms: is a alcohol dehydrogenase (NADP+) activity
Aspect: molecular function
Evidence codes: IBA biological aspect of ancestor

Genes annotated directly: enables, IBA (11):
C07D8.6, Y39G8B.1, ZC443.1, ZK1290.5, Y39G8B.2, F53F1.3, exc-15, F53F1.2, C01G5.5, C56G3.2, K07C5.2
